GO term: phosphatidylinositol-3,5-bisphosphate binding
Species: Sus scrofa
Database: Gene Ontology annotations
Description: Binding to phosphatidylinositol-3,5-bisphosphate, a derivative of phosphatidylinositol in which the inositol ring is phosphorylated at the 3' and 5' positions.
Identifier: GO:0080025
Synonyms: PtdIns(3,5)P2 binding
Parent terms: is a phosphatidylinositol phosphate binding; is a phosphatidylinositol bisphosphate binding
Aspect: molecular function
Evidence codes: IBA biological aspect of ancestor; IEA electronic annotation; ISS sequence or structural similarity

Genes annotated directly (6):
- PLEKHA4 (pleckstrin homology domain containing A4): enables, IBA; IEA
- WIPI1 (WD repeat domain, phosphoinositide interacting 1): enables, IBA; IEA
- PLEKHA5 (pleckstrin homology domain containing A5): enables, IBA; IEA
- SESTD1 (SEC14 and spectrin domain containing 1): enables, IBA
- STING1 (stimulator of interferon response cGAMP interactor 1): enables, ISS; IEA
- WDR45 (WD repeat domain 45): enables, IBA

Genes annotated directly: enables, IEA (18):
- ATP13A2 (ATPase cation transporting 13A2)
- CLVS1 (clavesin 1)
- CLVS2 (clavesin 2)
- COMMD1 (copper metabolism domain containing 1)
- GBF1 (golgi brefeldin A resistant guanine nucleotide exchange factor 1)
- HIP1 (huntingtin interacting protein 1)
- HIP1R (huntingtin interacting protein 1 related)
- KIF16B (kinesin family member 16B)
- MAPKAP1 (MAPK associated protein 1)
- PHLDA3 (pleckstrin homology like domain family A member 3)
- PLA2G4E (phospholipase A2 group IVE)
- PLEK2 (pleckstrin 2)
- RAG2 (recombination activating 2)
- RS1 (retinoschisin 1)
- SNX14 (sorting nexin 14)
- TPCN1 (two pore segment channel 1)
- TPCN2 (two pore segment channel 2)
- WIPI2 (WD repeat domain, phosphoinositide interacting 2)
